Organism: Homo sapiens
Source: Enrichr library IDG Drug Targets 2022
Set type: protein targets of a drug or compound
Resource: https://drugcentral.org/

Genes (15):
- ADRA1A (adrenoceptor alpha 1A)
- ADRA1B (adrenoceptor alpha 1B)
- ADRA1D (adrenoceptor alpha 1D)
- CHRM1 (cholinergic receptor muscarinic 1)
- HRH1 (histamine receptor H1)
- HTR1A (5-hydroxytryptamine receptor 1A)
- HTR2A (5-hydroxytryptamine receptor 2A)
- HTR2B (5-hydroxytryptamine receptor 2B)
- HTR2C (5-hydroxytryptamine receptor 2C)
- KCNH2 (potassium voltage-gated channel subfamily H member 2)
- SIGMAR1 (sigma receptor chaperone 1)
- SLC22A1 (solute carrier family 22 member 1)
- SLC6A2 (solute carrier family 6 member 2)
- SLC6A3 (solute carrier family 6 member 3)
- SLC6A4 (solute carrier family 6 member 4)

Gene set: Citalopram
